GO term: negative regulation of iron ion transport
Species: Gallus gallus
Database: Gene Ontology annotations
Description: Any process that stops, prevents, or reduces the frequency, rate or extent of the directed movement of iron ions into, out of or within a cell, or between cells, by means of some agent such as a transporter or pore.
Identifier: GO:0034757
Synonyms: down regulation of iron ion transport; down-regulation of iron ion transport; downregulation of iron ion transport; negative regulation of iron transport
Parent terms: is a regulation of iron ion transport; is a negative regulation of monoatomic ion transport
Regulates: negatively regulates iron ion transport
Child terms with annotated genes: negative regulation of iron ion transmembrane transport (1)
Aspect: biological process
Evidence codes: IEA electronic annotation

Genes annotated directly (1):
- B2M (beta-2-microglobulin): involved in, IEA

Further genes annotated to more specific terms (1):
ISCU
